Organism: Homo sapiens
Source: Probes & Drugs

Targets (10):
- SKA: biochemical pActivity 5.66
- HPGD (15-hydroxyprostaglandin dehydrogenase): biochemical pActivity 4.5
- KDM4E (lysine demethylase 4E): biochemical pActivity 4.6
- HTT (huntingtin): biochemical pActivity 4.45
- GAA (alpha glucosidase): biochemical pActivity 4.7
- GLA (galactosidase alpha): biochemical pActivity 4.5
- HSD17B10 (hydroxysteroid 17-beta dehydrogenase 10): biochemical pActivity 4.6
- ALDH1A1 (aldehyde dehydrogenase 1 family member A1): biochemical pActivity 4.6
- MAPT (microtubule associated protein tau): biochemical pActivity 4.8
- RORC (RAR related orphan receptor C): biochemical pActivity 5.68

Compound: ML005
